PMC7733475-41525 2020 159 MOESM9 ESM.xlsx-IR2 CNA cancer-Supplementary Data 8 Mutations And CNAs Associated With IR Clusters INSR
Homo sapiens, Enrichr library Rummagene kinases

Study: PMC7733475
Set type: gene sets mined from supplementary tables of open-access papers
Resource: https://rummagene.com/

Genes (291):
XRCC2, PBRM1, CCND1, SSX4B, SF3B1, TLX3, GTF2I, CCR7, JAK2, FCGR2A, SSX6P, ETNK1, DNMT3B, KMT2D, MGAM, CREB3L2, BCL6, JARID2, EP300, ARNT, SMAD3, ARHGEF10, CD28, TRAF7, ELF3,
PTPRC, RECQL, PDCD1, RUNX1T1, ZNF521, DEK, BCL2, BLM, H3-5, AXL, H3C13, PRKCI, LMO2, NOTCH2, SGK1, ERBB2, XPC, PRKAR1A, PAX3, PMAIP1, EIF3E, PIK3CA, H1-5, ETV4, SLFN11,
H3C15, IDH1, GRM3, BCL9, CCNB3, ETV5, SRSF2, BAX, ARHGAP26, ABL2, CASP8, SSX3, KLF5, NSD1, CSMD3, ARID4B, MDM4, INHA, PMS2, IGF1R, HOXB13, SMARCE1, MYB, RECQL4, PSIP1,
CDKN2A, LTB, ATP2B3, EGR1, PABPC1, KAT7, EZH1, RAD50, SMAD4, SMAD2, SSX5, EZH2, SSX7, PML, SS18, CD274, ARHGEF10L, PARP1, CHD4, IGF2BP2, ERRFI1, NUF2, PTPN6, AKT3, MAP2K1,
PAX5, NOTCH4, PPM1D, IRS1, SP140, CEBPA, MOB3B, CSF1R, IDH2, BCL2L12, DDX5, SSX2, FLT4, RARA, TRRAP, SMARCD1, HIP1, HEY1, RAD51D, USP8, MECOM, SSX2B, FGFR4, ACKR3, FCGR2C,
PPP2R1A, CARD11, FGF19, MITF, TRIM27, TNFAIP3, WHR1, CDKN1B, CD74, SSX9P, CTLA4, FEV, STAT3, PTPRD, DDB2, EXT2, KMT2C, CD79B, SBDS, TAF15, SLFN13, CYLD, AMER1, STAT5B, ASXL1,
TPM3, NCOA2, AXIN1, NBN, NTHL1, WT1, KMT2B, H3-3A, IKZF3, SPRTN, AXIN2, FURIN, MUC4, CHD2, UBR5, SOX2, PTPN1, NCSTN, RUNX1, RIT1, RSPO2, CCNC, NFE2, BRCA1, PABPC3,
GNA13, ATF1, ERBB4, SMO, TEC, MET, E2F3, SSX4, RRAS, NDRG1, MAP3K13, TRIM24, FGF3, BAP1, ETV6, CAMTA1, RPTOR, CLTC, STAT5A, CNOT3, EBF1, H3C14, CDK6, CREB3L1, SP140L,
HMGA2, MTCP1, MDM2, HMGA1, FES, AFF4, NCOR1, IL3, ARID3A, KRAS, FH, SPOP, SMYD3, HDAC7, FLCN, CCND2, RAD21, AKT2, NPM1, SETDB1, SND1, POLG, ATP1A1, PDGFRB, MAP2K4,
CTR9, SOX9, HGF, ARID2, TGFBR2, CNTNAP2, CDH17, POLD1, POU5F1B, ACTG1, NTRK3, BARD1, VAV1, LPP, IRF1, GNA12, MLF1, RAC2, MTAP, NRG1, FGF4, RHEB, SSX1, PDCD1LG2, TRAF5,
FANCG, PBX1, SDHC, TENT5C, H1-4, MCL1, WIF1, EXT1, HDAC4, MYH9, TSC2, ARID3B, BRAF, TBL1XR1, IKBKE, PIK3CG, CDK12, PREX2, POT1, CREB1, KDM5A, NF1, SSX8P, H1-3, SETBP1,
CUX1, POU5F1, NTRK1, PTPRB, ERBB3, MALT1, SUZ12, ELK4, PGBD5, DDR2, CDKN2B, CUL3, BRIP1, TP63, FCGR2B, CDC73
